MP:0000603 pale liver
Mus musculus, Enrichr library MGI Mammalian Phenotype 2017

Set type: genes associated with a phenotype

Genes (64):
Pip4k2c, Arf6, Mthfd2, Senp1, Relb, Npc1, Klf1, Klf2, Neil1, Bag3, Agpat2, Lep, Asah1, Epo, Foxp3, Bpnt1, Nras, Fli1, Zfp36l2, Slc22a5, Aldob, Decr1, Lactb2, Lpin1, Cox5b,
Sec61a1, Ahr, Epor, Tcea1, Sin3b, Idua, Bicc1, Pck1, Fen1, Cbs, Bub1, Cbfb, Gata1, Slc19a1, Supt4a, Acox1, Fubp1, Katnb1, Kras, Lig1, Raf1, Nodal, Nf1, Mapk14, Nfe2l1,
Slc20a1, Nr1h3, Sirt7, Atf4, Stat5b, Sufu, Adk, Myo18a, Fah, Kitl, Runx1, Cyp19a1, Tmem14c, Arg1
